# hypoxanthine DNA N-glycosylase activity

Organism: Candidozyma auris
Source: Gene Ontology annotations
Aspect: molecular function
Evidence codes: IEA electronic annotation

DNA N-glycosylase activity acting on deaminated adenine (hypoxanthine).

Genes annotated directly (1):
- B9J08_002385: enables, IEA

Identifier: GO:0097507
Parent terms: is a deaminated base DNA N-glycosylase activity
